insulin-like growth factor receptor signaling pathway
Canis lupus familiaris, Gene Ontology annotations

The series of molecular signals initiated by a ligand binding to an insulin-like growth factor receptor on the surface of a target cell, and ending with the regulation of a downstream cellular process, e.g. transcription.

Identifier: GO:0048009
Synonyms: IGF receptor signaling pathway; IGF receptor signalling pathway
Parent terms: is a cell surface receptor protein tyrosine kinase signaling pathway
Aspect: biological process
Evidence codes: IBA biological aspect of ancestor; IEA electronic annotation; ISS sequence or structural similarity

Genes annotated directly (2):
- IGF1 (insulin like growth factor 1): involved in, ISS; IBA; IEA
- IRS4 (insulin receptor substrate 4): involved in, IBA

Genes annotated directly: involved in, IEA (7):
GHR MAP2K1 MAP2K5 MAPK1 PDPK1 RAF1 SOS1

Genes annotated directly: involved in, IBA; IEA (5):
GIGYF1, GIGYF2, IGF1R, IRS1, IRS2
